# RIOX2 (ribosomal oxygenase 2)

Organism: Homo sapiens
Source: TransmiR v3, ChIP-seq

Level 1: binding at a predicted promoter (17):
- hsa-mir-10401
- hsa-mir-12136
- hsa-mir-21
- hsa-mir-2467
- hsa-mir-3124
- hsa-mir-3648-1
- hsa-mir-3691
- hsa-mir-4440
- hsa-mir-4441
- hsa-mir-4706
- hsa-mir-4750
- hsa-mir-4784
- hsa-mir-564
- hsa-mir-6505
- hsa-mir-6724-1
- hsa-mir-8075
- hsa-mir-8078

Level 2: binding at a promoter supported by high-throughput data (42):
- hsa-mir-4771-2
- hsa-mir-320a
- hsa-mir-93
- hsa-mir-6812
- hsa-mir-378j
- hsa-mir-1285-1
- hsa-mir-4482
- hsa-mir-5582
- hsa-mir-1278
- hsa-mir-6806
- hsa-mir-3146
- hsa-mir-4730
- hsa-mir-4727
- hsa-mir-5089
- hsa-mir-3662
- hsa-mir-544b
- hsa-mir-106b
- hsa-mir-943
- hsa-mir-6877
- hsa-mir-611
- hsa-mir-4721
- hsa-mir-3651
- hsa-mir-4745
- hsa-mir-4485
- hsa-mir-5091
- hsa-mir-5697
- hsa-mir-4723
- hsa-mir-5009
- hsa-mir-589
- hsa-mir-320b-2
- hsa-mir-1909
- hsa-mir-1236
- hsa-mir-3160-1
- hsa-mir-4295
- hsa-mir-1322
- hsa-mir-7106
- hsa-mir-3192
- hsa-mir-1288
- hsa-mir-580
- hsa-mir-5094
- hsa-mir-25
- hsa-mir-4448
